Organism: Homo sapiens
Source: ChEA3 tissue library, breast
Content: genes co-expressed with the factor in samples of this tissue

Co-expressed genes (300):
SAV1, MSN, PALM2AKAP2, ACSL4, NBPF8, ILK, SERPINB9, CORO1C, SLC41A1, SH2B3, RP1-179N16.3, TEX29, EMP3, ETS1, AC130360.7, CTD-2062A1.2, RP11-673E1.3, CTD-2576D5.2, AC007327.6, CTD-2576D5.3, MCTP1, RPL31P58, JOSD1, NWD1, ENO1P2,
FCHSD1, ING3, SH3GLB1, MSANTD3, CCDC82, RELL1, FCF1P1, FAR1P1, ATP5MFP6, KCTD9, RP11-163E9.2, PPP1R18, SON, CPNE8, FKBP1A, SNRPFP2, CDC14B, NOD2, ZEB1, MSRB3, ANTXR2, ARHGAP18, CSGALNACT2, PTPN12, CASP4,
ESAM, TGFBR2, PDGFC, FOSL1, CDC42EP3, SLC35G2, IDI2, POLDIP3, MT1A, SLC36A4, RPL23AP6, RASA3, GSTO1, DLGAP2, PROS1, DPYD, ODC1, B4GALT6, ZNF22, HSD17B11, VCL, RAB8B, RP11-723C11.2, INPP1, VPS26A,
DAB2, UBE2E3, NEXN, TCEAL8, DIMT1, AIDA, SPATA31G1, AURKC, UBE2D3P2, LIX1L, GU182351.11, ARL6IP5, CMIP, PCGF5, TMEM71, MTRF1L, C9orf72, GPSM3, EIF1B, FEZ2, SRGN, ACSL5, MAP4K4, C12orf75, GPX1,
SEC14L1, ZC3H12C, RP11-678L1.1, GADD45A, ERRFI1, AK6, RP11-115C21.4, IGF2BP2, RPL21P134, TLN1, BNIP3L, FRMD6, RTN4, RP11-330H6.5, SEPTIN11, F2R, AXL, PNRC2, APOBEC3C, AL353898.1, GNPDA2, SPART, KCTD20, MDFIC, BIRC2,
STARD3NL, MTMR2, ITPRIP, CCND3, CATSPER1, VIM, ARL6IP6, EMP1, CLDND1, EVI2A, PLIN3, ANKRD33B, CMPK1, MBNL1, LY96, MAPRE2, OGFOD3, FDPSP4, ANKRD28, LEPROT, TMEM50A, ST3GAL3, CAVIN4, PCNP, TCEAL9,
PPP1R15A, SRSF8, RP11-334A14.2, SLC43A3, NAP1L1, HYCC1, NT5E, KBTBD6, SERTAD2, MIER1, MAP7D3, ETV1, U47924.6, EOMES, SH3KBP1, RBMS2, RP11-525G12.1, JAZF1, TRBV12-4, RIOK3, RGS10, CASP3, PHC2, STK4, PRKCA,
NDUFB8, SOAT1, RC3H1, UBASH3B, RIN2, CTNNAL1, CAPN2, KIR2DL4, MAT2B, RPS20P15, TUT4, PTPRM, SMIM3, ADORA2B, RNF8, SGCB, CCN1, RP13-512J5.1, ZDHHC2, SH3BGRL3, CAP1, MYCT1, SSH1, ADGRE5, PHLDA1,
NMT2, MTHFD2L, CFL2, PLAUR, CLCN4, BNIP2, TGFB1I1, RP11-1174L13.2, ARF4, RAB32, HMGA1, FLI1, CARD16, COL13A1, CCDC197, CCRL2, PEAR1, HEG1, RP3-370M22.8, AC016831.3, ZNF438, IKBIP, C12orf43, STK40, TBXAS1,
XPNPEP1, ATL1, TMEM92, CCDC50, SYDE1, TPST2, GPX8, DCTD, MPP1, REXO2, BCL2L1, AC108463.2, POLR3G, CARD6, SLC9A9, SHOX2, JAM3, DUSP22, TRAM2, CD99, TLR4, RP11-409K20.7, TPM4, AGPAT1, IL7,
SH3TC2, PDE4D, ADRB2, CCDC107, NCEH1, SEPTIN7, CAVIN2, GBE1, EXT1, CTSW, AFAP1L1, ATG9A, THBD, MAX, ABCC4, CDIP1, ZNF271P, TSC22D1, NECTIN3, FKBP1B, FHIP1B, TTC33, LRP12, CCDC28B, ANXA1,
RUNX2, HPCAL1, UBA3, SEPTIN10, PPP2R3C, SPRED1, PTPRE, PFDN1, IRAK2, FYRD1, SPMIP4, SLC25A37, TIMM22, LPAR1, APBB1IP, EHBP1, AC093616.4, RBM7, RBPJ, KLF6, STX2, GNG11, SMOX, SPATA24, STAMBPL1

Transcription factor: ELK3 (ETS transcription factor ELK3)
